Organism: Mus musculus
Source: Mouse Genome Informatics, Mammalian Phenotype annotations of single-gene genotypes

Genes whose perturbation gives this phenotype (4):
- Cfl1 (cofilin 1, non-muscle): Cfl1<tm1.2Wit>/Cfl1<tm1.2Wit> PMID:15649475
- Ovol2 (ovo like zinc finger 2): Ovol2<tm1Xdai>/Ovol2<tm1Xdai> PMID:16423343
- Specc1l (sperm antigen with calponin homology and coiled-coil domains 1-like): Specc1l<Gt(DTM096)Byg>/Specc1l<Gt(RRH048)Byg> PMID:26787558; Specc1l<Gt(DTM096)Byg>/Specc1l<Gt(DTM096)Byg> PMID:26787558; Specc1l<Gt(RRH048)Byg>/Specc1l<Gt(RRH048)Byg> PMID:26787558
- Zeb2 (zinc finger E-box binding homeobox 2): Zeb2<tm1.2Yhi>/Zeb2<tm1.2Yhi> PMID:12522767

Phenotype: abnormal neural crest cell delamination
any anomaly in the process by which a neural crest cell (NCC) physically dissociates from the neuroepithelium in the dorsal aspect of the neural tube; premigratory NCCs exist within a fully polarized epithelial layer, adjoined by adherens junctions and tight junctions; NCC delamination involves an epithelial-mesenchymal transition (EMT) during which epithelial cells are converted into migratory mesenchymal cells; EMT requires loss of apical-basal cell polarity and dissolution of tight junctions and is accompanied by changes in cytoskeletal organization and a switch in adhesive properties so that cells can separate from the neuroepithelium and emigrate
Identifier: MP:0012746
Synonyms: abnormal NCC delamination; abnormal NCC emigration; abnormal NCC individualization; abnormal NCC segregation; abnormal neural crest cell emigration; abnormal neural crest cell individualization
Parent terms: is a abnormal neural crest cell physiology
